Organism: Drosophila melanogaster
Source: Alliance of Genome Resources curated wild-type expression

Genes expressed here (4):
- Drice (Death related ICE-like caspase): (adult stage, immunohistochemistry) PMID:12737804; (spermatogenesis, immunohistochemistry) PMID:12737804
- Dronc (Death regulator Nedd2-like caspase): (adult stage, immunohistochemistry) PMID:12737804; (spermatogenesis, immunohistochemistry) PMID:12737804
- G9a (G9a): (adult stage, immunohistochemistry) PMID:22476432; (spermatogenesis, immunohistochemistry) PMID:22476432
- ntc (nutcracker): (adult stage, immunohistochemistry) PMID:20392747

Structure: cystic bulge
Individualization of spermatids takes place within this bulge - a membrane-cytoskeletal complex that resolves the shared membrane of the spermatid bundle into individual membranes encasing each spermatid and which progresses along the entire length of the spermatid bundle, from head to tail.
Identifier: FBbt:10005989
Parent terms: is a multi-cell-component structure; is a male-specific anatomical entity; part of individualization stage spermatid
